GO0060789 hair follicle placode formation
Homo sapiens, miEAA, miRWalk GO mature

microRNAs (35):
hsa-miR-29a-3p, hsa-miR-330-3p, hsa-miR-449a, hsa-miR-106b-5p, hsa-miR-449b-5p, hsa-miR-30a-5p, hsa-miR-149-5p, hsa-miR-1226-3p, hsa-miR-1-3p, hsa-miR-484, hsa-miR-155-5p, hsa-miR-224-5p, hsa-miR-615-3p, hsa-miR-608, hsa-miR-34a-5p, hsa-miR-216a-5p, hsa-miR-200a-3p, hsa-miR-331-3p, hsa-miR-92a-3p, hsa-miR-744-5p, hsa-miR-195-5p, hsa-miR-93-3p, hsa-miR-29c-3p, hsa-miR-221-3p, hsa-let-7f-5p,
hsa-miR-214-3p, hsa-miR-124-3p, hsa-miR-532-3p, hsa-miR-29b-3p, hsa-miR-185-5p, hsa-miR-671-5p, hsa-miR-145-5p, hsa-miR-24-3p, hsa-miR-375-3p, hsa-miR-137-3p
